Relations of Homo sapiens H2BC9 in curated interaction databases, through Pathway Commons

H2BC9 interacts with ABCF1 (IntAct/BioGRID) [PMID 30021884]; ACSL4 (IntAct/BioGRID) [PMID 30021884]; ADAMTS19 (IntAct/BioGRID) [PMID 30021884]; ADAMTS2 (IntAct/BioGRID) [PMID 30021884]; ADARB1 (BioGRID) [PMID 32433965]; ADCY7 (IntAct/BioGRID) [PMID 30021884]; ADGRG4 (IntAct/BioGRID) [PMID 30021884]; AFF4 (IntAct/BioGRID) [PMID 30021884]; AHNAK (IntAct/BioGRID) [PMID 30021884]; AKAP11 (IntAct/BioGRID) [PMID 30021884]; AMPD3 (IntAct/BioGRID) [PMID 30021884]; ANO1 (IntAct/BioGRID) [PMID 30021884]; ARAP3 (IntAct/BioGRID) [PMID 30021884]; ARHGAP24 (BioGRID) [PMID 36168627]; ARHGAP4 (IntAct/BioGRID) [PMID 30021884]; ASH1L (IntAct/BioGRID) [PMID 30021884]; ATF7IP2 (IntAct/BioGRID) [PMID 30021884]; ATG2A (IntAct/BioGRID) [PMID 30021884]; ATP2B3 (IntAct/BioGRID) [PMID 30021884]; ATXN1 (IntAct) [PMID 32814053]; AXIN2 (IntAct/BioGRID) [PMID 30021884]; BAZ1B (IntAct/BioGRID) [PMID 30021884]; BAZ2B (IntAct/BioGRID) [PMID 30021884]; BICD2 (IntAct/BioGRID) [PMID 30021884]; BLTP3A (IntAct/BioGRID) [PMID 30021884].
H2BC9 interacts with BPTF (IntAct/BioGRID) [PMID 30021884]; BTBD8 (IntAct/BioGRID) [PMID 30021884]; BTF3 (BioGRID) [PMID 33644029]; CACNA2D1 (IntAct) [PMID 30021884]; CAPZB (IntAct/BioGRID) [PMID 30021884]; CASQ2 (IntAct/BioGRID) [PMID 30021884]; CC2D1A (IntAct/BioGRID) [PMID 30021884]; CC2D1B (IntAct/BioGRID) [PMID 30021884]; CCDC124 (IntAct/BioGRID) [PMID 30021884]; CCDC172 (IntAct/BioGRID) [PMID 30021884]; CCDC63 (IntAct/BioGRID) [PMID 30021884]; CCDC71 (IntAct) [PMID 30021884]; CCDC89 (IntAct/BioGRID) [PMID 30021884]; CCDC93 (IntAct/BioGRID) [PMID 30021884]; CD81 (BioGRID) [PMID 23463506]; CDC25A (IntAct/BioGRID) [PMID 30021884]; CDC42BPB (IntAct/BioGRID) [PMID 30021884]; CDCA2 (IntAct/BioGRID) [PMID 30021884]; CEP290 (IntAct/BioGRID) [PMID 30021884]; CEP295NL (IntAct/BioGRID) [PMID 30021884]; CEP41 (IntAct/BioGRID) [PMID 30021884]; CFAP100 (IntAct/BioGRID) [PMID 30021884]; CFAP44 (IntAct/BioGRID) [PMID 30021884]; CFDP1 (IntAct/BioGRID) [PMID 30021884]; CHD3 (BioGRID) [PMID 28977666].
H2BC9 interacts with CHD4 (IntAct/BioGRID) [PMID 28977666, 30021884]; COIL (IntAct/BioGRID) [PMID 30021884]; COX4I2 (IntAct/BioGRID) [PMID 30021884]; CRAT (IntAct/BioGRID) [PMID 30021884]; CROCC (IntAct/BioGRID) [PMID 30021884]; CUL9 (IntAct/BioGRID) [PMID 30021884]; CXorf58 (IntAct/BioGRID) [PMID 30021884]; DAPK1 (IntAct/BioGRID) [PMID 30021884]; DDI2 (IntAct/BioGRID) [PMID 30021884]; DEK (IntAct/BioGRID) [PMID 30021884]; DENND2C (IntAct/BioGRID) [PMID 30021884]; DEPDC5 (IntAct/BioGRID) [PMID 30021884]; DGKD (IntAct/BioGRID) [PMID 30021884]; DGKK (IntAct/BioGRID) [PMID 30021884]; DIAPH1 (IntAct/BioGRID) [PMID 30021884]; DLGAP4 (IntAct/BioGRID) [PMID 30021884]; DLGAP5 (IntAct/BioGRID) [PMID 30021884]; DNAH1 (IntAct/BioGRID) [PMID 30021884]; DNAH10 (IntAct/BioGRID) [PMID 30021884]; DNAH5 (IntAct/BioGRID) [PMID 30021884]; DNAJC21 (IntAct/BioGRID) [PMID 30021884]; DNMT1 (IntAct/BioGRID) [PMID 30021884]; DOK2 (IntAct/BioGRID) [PMID 31980649]; DOLPP1 (IntAct/BioGRID) [PMID 30021884]; DPY30 (IntAct/BioGRID) [PMID 30021884].
H2BC9 interacts with DSG1 (IntAct/BioGRID) [PMID 30021884]; DSP (IntAct/BioGRID) [PMID 30021884]; DUOX1 (IntAct/BioGRID) [PMID 30021884]; ECHDC1 (IntAct/BioGRID) [PMID 30021884]; EDN1 (IntAct) [PMID 30021884]; EGFL6 (IntAct/BioGRID) [PMID 30021884]; ELK4 (IntAct/BioGRID) [PMID 31980649]; EMC7 (IntAct/BioGRID) [PMID 30021884]; EME1 (IntAct/BioGRID) [PMID 30021884]; ENPP2 (IntAct/BioGRID) [PMID 30021884]; EPHA3 (IntAct/BioGRID) [PMID 30021884]; ERCC6L (IntAct/BioGRID) [PMID 30021884]; ESF1 (IntAct/BioGRID) [PMID 30021884]; EXD1 (IntAct/BioGRID) [PMID 30021884]; FAIM (IntAct/BioGRID) [PMID 30021884]; FAM131B (BioGRID) [PMID 30021884]; FGD6 (IntAct/BioGRID) [PMID 30021884]; FGFBP2 (IntAct/BioGRID) [PMID 30021884]; FHAD1 (IntAct/BioGRID) [PMID 30021884]; FRAS1 (IntAct/BioGRID) [PMID 30021884]; GALR1 (IntAct) [PMID 30021884]; GLRA4 (BioGRID) [PMID 30021884]; GOLGA2 (IntAct/BioGRID) [PMID 30021884]; GPATCH8 (IntAct/BioGRID) [PMID 30021884]; GRB2 (IntAct/BioGRID) [PMID 12577067, 31980649].
H2BC9 interacts with GTF2H3 (IntAct/BioGRID) [PMID 30021884]; GUCY1B2 (IntAct) [PMID 30021884]; H1-0 (IntAct/BioGRID) [PMID 30021884]; H1-1 (IntAct/BioGRID) [PMID 30021884]; H1-2 (IntAct/BioGRID) [PMID 30021884]; H1-4 (IntAct/BioGRID) [PMID 30021884]; H1-5 (IntAct/BioGRID) [PMID 30021884]; H1-6 (IntAct/BioGRID) [PMID 30021884]; H2AC12 (IntAct/BioGRID) [PMID 30021884]; H2AC14 (IntAct/BioGRID) [PMID 30021884]; H2AC20 (IntAct/BioGRID) [PMID 30021884]; H2AC21 (IntAct/BioGRID) [PMID 30021884]; H2AC4 (IntAct/BioGRID) [PMID 30021884]; H2AC8 (IntAct/BioGRID) [PMID 30021884]; H2AX (IntAct/BioGRID) [PMID 30021884]; H2AZ1 (IntAct/BioGRID) [PMID 30021884]; H2AZ2 (IntAct/BioGRID) [PMID 30021884]; H2BC14 (IntAct/BioGRID) [PMID 30021884]; H3-4 (IntAct/BioGRID) [PMID 30021884]; H3-7 (BioGRID) [PMID 30021884]; H3C13 (IntAct) [PMID 30021884]; H3C14 (IntAct) [PMID 30021884]; H3C15 (IntAct) [PMID 30021884]; H4C1 (IntAct/BioGRID) [PMID 30021884, 30804502]; H4C11 (IntAct/BioGRID) [PMID 30021884, 30804502].
H2BC9 interacts with H4C12 (IntAct/BioGRID) [PMID 30021884, 30804502]; H4C13 (IntAct/BioGRID) [PMID 30021884, 30804502]; H4C14 (IntAct/BioGRID) [PMID 30021884, 30804502]; H4C15 (IntAct/BioGRID) [PMID 30021884, 30804502]; H4C16 (IntAct/BioGRID) [PMID 30021884, 30804502]; H4C2 (IntAct/BioGRID) [PMID 30021884, 30804502]; H4C3 (IntAct/BioGRID) [PMID 30021884, 30804502]; H4C4 (IntAct/BioGRID) [PMID 30021884, 30804502]; H4C5 (IntAct/BioGRID) [PMID 30021884, 30804502]; H4C6 (IntAct/BioGRID) [PMID 30021884, 30804502]; H4C8 (IntAct/BioGRID) [PMID 30021884, 30804502]; H4C9 (IntAct/BioGRID) [PMID 30021884, 30804502]; HDGFL2 (IntAct/BioGRID) [PMID 30021884]; HEXIM1 (BioGRID) [PMID 29845934]; HIF1A (IntAct/BioGRID) [PMID 30021884]; HIRIP3 (IntAct/BioGRID) [PMID 30021884]; HIVEP1 (IntAct/BioGRID) [PMID 30021884]; HKDC1 (IntAct/BioGRID) [PMID 30021884]; HMGA1 (IntAct/BioGRID) [PMID 30021884]; HMGN1 (IntAct/BioGRID) [PMID 30021884]; HMGN2 (IntAct/BioGRID) [PMID 30021884]; HMGN3 (IntAct/BioGRID) [PMID 30021884]; HMMR (IntAct/BioGRID) [PMID 30021884]; HNRNPD (BioGRID) [PMID 26318153]; HNRNPK (IntAct) [PMID 30021884].
H2BC9 interacts with HP (IntAct/BioGRID) [PMID 30021884]; HPSE (IntAct/BioGRID) [PMID 30021884]; HPSE2 (IntAct/BioGRID) [PMID 30021884]; HSD3B1 (IntAct/BioGRID) [PMID 30021884]; HSP90B1 (IntAct/BioGRID) [PMID 30021884]; HSPA7 (IntAct/BioGRID) [PMID 30021884]; HTT (IntAct) [PMID 32814053]; ICAM1 (BioGRID) [PMID 23463506]; IGHG1 (IntAct) [PMID 30021884]; IGSF8 (BioGRID) [PMID 23463506]; ING5 (IntAct/BioGRID) [PMID 30021884]; ITGA4 (BioGRID) [PMID 22623428]; JPH2 (IntAct/BioGRID) [PMID 30021884]; JSRP1 (IntAct/BioGRID) [PMID 30021884]; KAT6B (IntAct/BioGRID) [PMID 30021884]; KDM1A (IntAct/BioGRID) [PMID 30021884]; KIAA1614 (IntAct/BioGRID) [PMID 30021884]; KIAA2013 (IntAct/BioGRID) [PMID 30021884]; KIF4B (IntAct/BioGRID) [PMID 30021884]; KIF7 (IntAct/BioGRID) [PMID 30021884]; KLRC4 (IntAct) [PMID 30021884]; KPNA4 (IntAct) [PMID 22810585]; LAMA1 (IntAct/BioGRID) [PMID 30021884]; LAMA2 (IntAct/BioGRID) [PMID 30021884]; LARP7 (BioGRID) [PMID 29845934].
H2BC9 interacts with LCK (IntAct/BioGRID) [PMID 31980649]; LRCH2 (IntAct/BioGRID) [PMID 30021884]; LRRC70 (IntAct/BioGRID) [PMID 30021884]; LSR (IntAct/BioGRID) [PMID 30021884]; MACROH2A1 (IntAct/BioGRID) [PMID 30021884]; MAFA (IntAct/BioGRID) [PMID 30021884]; MAML3 (IntAct/BioGRID) [PMID 30021884]; MAP1B (BioGRID) [PMID 35777956]; MAPK7 (IntAct/BioGRID) [PMID 31980649]; MAX (BIND) [PMID 12808131]; MBD5 (IntAct/BioGRID) [PMID 30021884]; MCM2 (BioGRID) [PMID 25963833]; MCM5 (BioGRID) [PMID 25963833]; MCRS1 (IntAct/BioGRID) [PMID 30021884]; MDH2 (IntAct/BioGRID) [PMID 30021884]; MED30 (IntAct/BioGRID) [PMID 30021884]; MEPCE (BioGRID) [PMID 29845934]; MLXIP (IntAct/BioGRID) [PMID 30021884]; MMP28 (IntAct/BioGRID) [PMID 30021884]; MOCS1 (IntAct/BioGRID) [PMID 30021884]; MRPL11 (IntAct/BioGRID) [PMID 30021884]; MSH3 (IntAct/BioGRID) [PMID 30021884]; MT-CO2 (BioGRID) [PMID 30021884]; MVP (IntAct/BioGRID) [PMID 30021884]; MYC (BIND) [PMID 12808131].
H2BC9 interacts with MYH2 (IntAct/BioGRID) [PMID 30021884]; MYO6 (IntAct/BioGRID) [PMID 30021884]; NCBP1 (BioGRID) [PMID 30021884]; NDC80 (IntAct/BioGRID) [PMID 30021884]; NDUFV3 (IntAct/BioGRID) [PMID 30021884]; NEDD8 (IntAct/BioGRID) [PMID 30021884]; NFE2L2 (IntAct/BioGRID) [PMID 30021884]; NLRP12 (IntAct/BioGRID) [PMID 30021884]; NOA1 (IntAct/BioGRID) [PMID 30021884]; NOL7 (IntAct/BioGRID) [PMID 30021884]; NOP2 (IntAct/BioGRID) [PMID 30021884]; NRG1 (IntAct/BioGRID) [PMID 30021884]; NSD1 (IntAct/BioGRID) [PMID 30021884]; NUP50 (IntAct/BioGRID) [PMID 30021884]; NUP98 (IntAct/BioGRID) [PMID 30021884]; NXF5 (IntAct/BioGRID) [PMID 30021884]; OCRL (IntAct/BioGRID) [PMID 30021884]; OR2T11 (IntAct/BioGRID) [PMID 30021884]; OTOF (IntAct/BioGRID) [PMID 30021884]; PALLD (IntAct/BioGRID) [PMID 30021884]; PARP1 (IntAct/BioGRID) [PMID 30021884]; PDCD4 (IntAct/BioGRID) [PMID 30021884]; PDCD7 (IntAct/BioGRID) [PMID 30021884]; PDE4DIP (IntAct/BioGRID) [PMID 30021884]; PDE5A (IntAct/BioGRID) [PMID 30021884].
H2BC9 interacts with PDZD7 (IntAct/BioGRID) [PMID 30021884]; PF4V1 (IntAct/BioGRID) [PMID 30021884]; PHACTR1 (IntAct/BioGRID) [PMID 30021884]; PHACTR2 (IntAct/BioGRID) [PMID 30021884]; PINK1 (BioGRID) [PMID 31300519]; PLA2G4F (IntAct/BioGRID) [PMID 30021884]; PLEKHA4 (BioGRID) [PMID 31091453]; PNLIPRP1 (IntAct/BioGRID) [PMID 30021884]; POLDIP3 (IntAct/BioGRID) [PMID 30021884]; PPFIBP2 (IntAct/BioGRID) [PMID 30021884]; PPP1R13B (IntAct) [PMID 30021884]; PPP2R5A (BioGRID) [PMID 30021884]; PREX2 (IntAct/BioGRID) [PMID 30021884]; PRKACB (IntAct/BioGRID) [PMID 30021884]; PRPF39 (IntAct/BioGRID) [PMID 30021884]; PRPF8 (IntAct/BioGRID) [PMID 30021884]; PRRC2A (IntAct/BioGRID) [PMID 30021884]; PRSS35 (IntAct/BioGRID) [PMID 30021884]; PSMA8 (IntAct/BioGRID) [PMID 30021884]; PSMD14 (BioGRID) [PMID 30745168]; PWWP2A (IntAct/BioGRID) [PMID 30021884]; R3HDM4 (IntAct/BioGRID) [PMID 30021884]; RAB6A (IntAct/BioGRID) [PMID 30021884]; RAD51D (IntAct/BioGRID) [PMID 30021884]; RAI1 (IntAct/BioGRID) [PMID 30021884].
H2BC9 interacts with RAN (IntAct/BioGRID) [PMID 30021884]; RAPGEFL1 (IntAct/BioGRID) [PMID 30021884]; RBM5 (IntAct/BioGRID) [PMID 30021884]; REEP2 (IntAct/BioGRID) [PMID 30021884]; REST (BioGRID) [PMID 27976729]; RFXAP (IntAct/BioGRID) [PMID 30021884]; RHOH (IntAct/BioGRID) [PMID 30021884]; RIOK1 (BioGRID) [PMID 21081503]; RP1 (IntAct/BioGRID) [PMID 30021884]; RPL14 (IntAct/BioGRID) [PMID 30021884]; RPL23A (IntAct/BioGRID) [PMID 30021884]; RPL7A (IntAct/BioGRID) [PMID 30021884]; RPS27A (BioGRID) [PMID 30021884]; RRBP1 (IntAct/BioGRID) [PMID 30021884]; RSL1D1 (IntAct/BioGRID) [PMID 30021884]; RUFY1 (BioGRID) [PMID 36282215]; SAFB2 (IntAct/BioGRID) [PMID 30021884]; SBNO1 (IntAct/BioGRID) [PMID 30021884]; SENP5 (IntAct/BioGRID) [PMID 30021884]; SEPTIN1 (IntAct/BioGRID) [PMID 30021884]; SERPINI2 (IntAct/BioGRID) [PMID 30021884]; SETBP1 (IntAct/BioGRID) [PMID 30021884]; SKIC3 (IntAct/BioGRID) [PMID 30021884]; SLC23A2 (IntAct/BioGRID) [PMID 30021884]; SLC35A3 (IntAct/BioGRID) [PMID 30021884].
H2BC9 interacts with SLITRK3 (IntAct/BioGRID) [PMID 30021884]; SMARCC2 (IntAct/BioGRID) [PMID 30021884]; SNIP1 (IntAct/BioGRID) [PMID 30021884]; SNRPD2 (IntAct/BioGRID) [PMID 30021884]; SPATS1 (IntAct/BioGRID) [PMID 30021884]; SPON2 (IntAct/BioGRID) [PMID 30021884]; SPOUT1 (IntAct/BioGRID) [PMID 30021884]; SPRTN (BioGRID) [PMID 23254330]; SPTAN1 (IntAct/BioGRID) [PMID 30021884]; SRSF11 (IntAct/BioGRID) [PMID 30021884]; ST18 (IntAct/BioGRID) [PMID 30021884]; STARD7 (IntAct/BioGRID) [PMID 30021884]; STIP1 (IntAct/BioGRID) [PMID 30021884]; SULF2 (IntAct/BioGRID) [PMID 30021884]; SVIL (IntAct/BioGRID) [PMID 30021884]; SYCN (IntAct/BioGRID) [PMID 30021884]; SYNJ2 (IntAct/BioGRID) [PMID 30021884]; TAAR3P (IntAct) [PMID 30021884]; TAF1 (BIND) [PMID 12808131]; TBC1D4 (IntAct/BioGRID) [PMID 30021884]; TDRD3 (IntAct/BioGRID) [PMID 30021884]; TEP1 (IntAct/BioGRID) [PMID 30021884]; TERF2 (IntAct/BioGRID) [PMID 30021884]; TEX15 (IntAct/BioGRID) [PMID 30021884]; TMC1 (IntAct/BioGRID) [PMID 30021884].
H2BC9 interacts with TMEM196 (IntAct/BioGRID) [PMID 30021884]; TOMM70 (IntAct/BioGRID) [PMID 30021884]; TOP2A (IntAct/BioGRID) [PMID 30021884]; TP53BP2 (BioGRID) [PMID 32296183]; TRAF3IP1 (IntAct/BioGRID) [PMID 30021884]; TRIM67 (BioGRID) [PMID 36215168]; TRPC1 (IntAct/BioGRID) [PMID 30021884]; TRPM1 (IntAct/BioGRID) [PMID 30021884]; TTN (IntAct/BioGRID) [PMID 30021884]; UBA52 (IntAct/BioGRID) [PMID 30021884]; UBB (BioGRID) [PMID 30021884]; UBC (BioGRID) [PMID 30021884]; UBP1 (IntAct/BioGRID) [PMID 30021884]; USF3 (IntAct/BioGRID) [PMID 30021884]; USH1C (IntAct/BioGRID) [PMID 30021884]; USP39 (IntAct/BioGRID) [PMID 30021884]; USP45 (IntAct/BioGRID) [PMID 30021884]; USP46 (IntAct/BioGRID) [PMID 30021884]; UTP3 (IntAct/BioGRID) [PMID 30021884]; VIRMA (BioGRID) [PMID 29507755]; VPS72 (IntAct/BioGRID) [PMID 30021884]; WBP4 (IntAct/BioGRID) [PMID 30021884]; WDFY3 (IntAct/BioGRID) [PMID 30021884]; XIRP2 (IntAct/BioGRID) [PMID 30021884]; YY1 (IntAct/BioGRID) [PMID 30021884].
H2BC9 interacts with ZDHHC17 (IntAct/BioGRID) [PMID 24705354]; ZFHX4 (IntAct/BioGRID) [PMID 30021884]; ZIK1 (IntAct/BioGRID) [PMID 30021884]; ZNF326 (IntAct/BioGRID) [PMID 30021884]; ZNF385B (IntAct/BioGRID) [PMID 30021884]; ZNF469 (IntAct/BioGRID) [PMID 30021884]; ZNF611 (IntAct/BioGRID) [PMID 30021884]; ZNF718 (IntAct/BioGRID) [PMID 30021884]; ZNF878 (IntAct/BioGRID) [PMID 30021884].